KEGG_MEDICUS_PATHOGEN_EBV_EBNA3C_TO_CELL_CYCLE_G1_S
Homo sapiens, MSigDB 2026.2.Hs, KEGG MEDICUS pathways

Pathway Definition from KEGG: EBNA3C -> SKP2 -> RB1 // E2F. EBV EBNA3C to cell cycle G1/S. Pathway ID: N00484. Pathway type: Pathogen. Pathway class: nt06165 Epstein-Barr virus (EBV).

Exact source: N00484

Members (5):
E2F1, E2F2, E2F3, RB1, SKP2
